Organism: Homo sapiens
Source: Alliance of Genome Resources disease annotations
Evidence codes: IAGP association of genotype and phenotype

Associated genes (1):
- DLG4 (discs large MAGUK scaffold protein 4): implicated, IAGP

Disease: autosomal dominant intellectual developmental disorder 62
An autosomal dominant intellectual developmental disorder that has material basis in caused by heterozygous mutation in the DLG4 gene on chromosome 17p13.
Identifier: DOID:0061035
Synonyms: autosomal dominant mental retardation 62; DLG4-RELATED SYNAPTOPATHY; intellectual developmental disorder 62; MRD62
Parent terms: is a autosomal dominant intellectual developmental disorder
